positive regulation of immune response (GO:0050778)
Drosophila melanogaster, FlyEnrichr library GO Biological Process 2018

Set type: genes annotated to a Gene Ontology biological process

Genes (36):
- akirin (akirin)
- aub (aubergine)
- betaCOP (Coat Protein (coatomer) beta)
- CG13994 (uncharacterized protein)
- CG32795 (uncharacterized protein)
- CG42359 (uncharacterized protein)
- chico (chico)
- Crag (Calmodulin-binding protein related to a Rab3 GDP/GTP exchange protein)
- DMAP1 (DNA methyltransferase 1 associated protein 1)
- DPCoAC (Dephosphocoenzyme A carrier)
- DptA (Diptericin A)
- Dredd (Death related ced-3/Nedd2-like caspase)
- EMRE (Essential MCU regulator)
- Etl1 (Etl1)
- Fadd (Fas-associated death domain)
- Hat1 (Histone acetyltransferase 1)
- HBS1 (HBS1)
- Hr78 (Hormone-receptor-like in 78)
- htl (heartless)
- Ide (Insulin degrading metalloproteinase)
- imd (immune deficiency)
- key (kenny)
- Kots (Kotsubu)
- kug (kugelei)
- LanB1 (LanB1)
- Mt2 (Methyltransferase 2)
- Nsun5 (Nop2/Sun-like domain containing protein 5)
- PDCD-5 (Programmed Cell Death 5)
- PGRP-LE (Peptidoglycan recognition protein LE)
- Pp1alpha-96A (Protein phosphatase 1alpha at 96A)
- puc (puckered)
- Rel (Relish)
- RluA-2 (RluA pseudouridine synthase 2)
- Sec31 (Secretory 31)
- Su(var)2-10 (Suppressor of variegation 2-10)
- Ubc7 (Ubiquitin conjugating enzyme 7)
